paraspeckles
Sus scrofa, Gene Ontology annotations

Discrete subnuclear bodies in the interchromatin nucleoplasmic space, often located adjacent to nuclear specks. 10-20 paraspeckles are typically found in human cell nuclei.

Identifier: GO:0042382
Parent terms: is a nuclear ribonucleoprotein granule
Aspect: cellular component
Evidence codes: IEA electronic annotation

Genes annotated directly (4):
- ALKBH5 (alkB homolog 5, RNA demethylase): is active in, IEA
- NONO (non-POU domain containing octamer binding): located in, IEA
- PSPC1 (paraspeckle component 1): is active in, IEA | located in, IEA
- SFPQ (splicing factor proline and glutamine rich): located in, IEA

Complexes and other annotated entities (18):
- lncRNA (ENSSSCG00005001364.1): located in, IEA
- sRNA (ENSSSCG00070020014.1): located in, IEA
- lncRNA (ENSSSCG00000060056.1): located in, IEA
- sRNA (ENSSSCG00070020008.1): located in, IEA
- lncRNA (ENSSSCG00000056754.1): located in, IEA
- partial pNEAT1: located in, IEA
- lncRNA (ENSSSCG00045033875.1, ENSSSCG00055019668.1): located in, IEA
- lncRNA (ENSSSCG00045033875.1, ENSSSCG00055019668.1, ENSSSCG00065036144.1): located in, IEA
- lncRNA (ENSSSCG00015044214.1): located in, IEA
- lncRNA (ENSSSCG00025075940.1): located in, IEA
- lncRNA (ENSSSCG00015044230.1): located in, IEA
- lncRNA (ENSSSCG00060063042.1): located in, IEA
- sRNA (ENSSSCG00070020018.1): located in, IEA
- lncRNA (ENSSSCG00035061267.1): located in, IEA
- lncRNA (ENSSSCG00065036144.1): located in, IEA
- lncRNA (ENSSSCG00030018037.1): located in, IEA
- lncRNA (ENSSSCG00050015540.1): located in, IEA
- partial nuclear paraspeckle assembly transcript 1: located in, IEA
